# abnormal ischium morphology

Organism: Mus musculus
Source: Mouse Genome Informatics, Mammalian Phenotype annotations of single-gene genotypes

any structural anomaly of the lowest of the three major bones that constitute each half of the pelvis, distinct at birth but later becoming fused with the ilium and pubis

Genes whose perturbation gives this phenotype (9):
- Ccd (cleidocranial dysplasia): Ccd/Ccd<+> PMID:8270769
- Col1a1 (collagen, type I, alpha 1): Col1a1<tm1.1Jcm>/Col1a1<+> PMID:10608859; Col1a1<Aga2>/Col1a1<+> PMID:18248096
- Comp (cartilage oligomeric matrix protein): Comp<tm1Mbri>/Comp<tm1Mbri> PMID:17588960
- Eya1 (EYA transcriptional coactivator and phosphatase 1): Eya1<tm1Rilm>/Eya1<tm1Rilm> PMID:10471511
- Fgfr2 (fibroblast growth factor receptor 2): Fgfr2<tm1.1Dsn>/Fgfr2<tm1.1Dsn> PMID:10631169
- Smpd3 (sphingomyelin phosphodiesterase 3, neutral): Smpd3<fro>/Smpd3<fro> PMID:8456819
- Sox9 (SRY (sex determining region Y)-box 9): Sox9<tm1Crm>/Sox9<+> PMID:11371614
- srn (siren): srn/srn
- Tent5a (terminal nucleotidyltransferase 5A): Tent5a<m1Mhda>/Tent5a<m1Mhda> PMID:26803617

Further genes annotated to more specific terms (3):
Gsc Pitx1 Runx2

Identifier: MP:0004507
Parent terms: is a abnormal pelvic girdle bone morphology
Child terms with annotated genes: small ischium (5)
